Phenotype: absent kidney
Species: Mus musculus
Database: Mouse Genome Informatics, Mammalian Phenotype annotations of single-gene genotypes
Description: absence of the two excretory organs that filter wastes (especially urea) from the blood and excrete them and water in urine
Identifier: MP:0000520
Synonyms: Agenesis of kidneys; bilateral kidney agenesis; bilateral renal agenesis
Parent terms: is a abnormal kidney morphology

Genes whose perturbation gives this phenotype (66):
- Etv4 (ets variant 4): Etv4<tm1Arbr>/Etv4<tm1Arbr> PMID:19898483
- m10Anu: m10Anu/m10Anu PMID:23469164
- Fmn1 (formin 1): Fmn1<tm1Led>/Fmn1<tm1Led> PMID:9848078; Fmn1<ld-TgBri137>/Fmn1<tm1Led> PMID:9848078; Fmn1<tm1Awb>/Fmn1<tm1Awb> PMID:9234242; 1 more
- Lama5 (laminin, alpha 5): Lama5<tm1Jhm>/Lama5<tm1Jhm> PMID:10625553; Lama5<b2b2966.1Clo>/Lama5<b2b2966.1Clo>
- Parva (parvin, alpha): Parva<tm1Ref>/Parva<tm1Ref> PMID:19829382
- b2b1879Clo: b2b1879Clo/b2b1879Clo
- Rspo2 (R-spondin 2): Rspo2<tm1Nuv>/Rspo2<tm1Nuv> PMID:17904116
- Frem1 (Fras1 related extracellular matrix protein 1): Frem1<tm1Ksek>/Frem1<tm1Ksek> PMID:16880404; Frem1<tm1Ksek>/Frem1<tm1Ksek> PMID:22613833
- b2b1879.2Clo: b2b1879.2Clo/b2b1879.2Clo
- Dync2h1 (dynein cytoplasmic 2 heavy chain 1): Dync2h1<b2b414Clo>/Dync2h1<b2b414Clo>
- Tcf7l2 (transcription factor 7 like 2, T cell specific, HMG box): Tcf7l2<tm1a(EUCOMM)Wtsi>/Tcf7l2<tm1a(EUCOMM)Wtsi>
- Gfra1 (glial cell line derived neurotrophic factor family receptor alpha 1): Gfra1<tm1Jmi>/Gfra1<tm1Jmi> PMID:9728913; Gfra1<tm1Bjh>/Gfra1<tm1Bjh> PMID:10682708; Gfra1<tm2.1Jmi>/Gfra1<tm2.1Jmi> PMID:17507417; 2 more
- Slit3 (slit guidance ligand 3): Slit3<Gt(OST106158)Lex>/Slit3<Gt(OST106158)Lex> PMID:14550534
- Agtr2 (angiotensin II receptor, type 2): Agtr2<tm1Tin>/Y PMID:10024874; Agtr2<tm1Tin>/Agtr2<tm1Tin> PMID:10024874
- Emx2 (empty spiracles homeobox 2): Emx2<tm1Sia>/Emx2<tm1Sia> PMID:9165114; Emx2<tm1Pgr>/Emx2<tm1Pgr> PMID:9012509
- Fras1 (Fraser extracellular matrix complex subunit 1): Fras1<bl>/Fras1<bl> PMID:12766769; Fras1<tm1Chpk>/Fras1<tm1Chpk> PMID:12766770; Fras1<tm1.2Pjsc>/Fras1<tm1.2Pjsc> PMID:22730198; 4 more
- Gdnf (glial cell line derived neurotrophic factor): Gdnf<tm1Bbd>/Gdnf<tm1Bbd> PMID:8657306; Gdnf<tm1Bbd>/Gdnf<+> PMID:8657306; Gdnf<tm2Bbd>/Gdnf<tm2Bbd> PMID:8657306; 4 more
- Lamc1 (laminin, gamma 1): Lamc1<tm1Umr>/Lamc1<tm1Umr> PMID:12015298
- Wnt4 (WNT family member 4): Wnt4<tm1Amc>/Wnt4<tm1Amc> PMID:7990960
- Npnt (nephronectin): Npnt<tm1.1Lfr>/Npnt<tm1.1Lfr> PMID:17537792; Npnt<em1Zhwe>/Npnt<em1Zhwe> PMID:34049960
- Hs2st1 (heparan sulfate 2-O-sulfotransferase 1): Hs2st1<Gt(pGT1.8TM)ST125Nimr>/Hs2st1<Gt(pGT1.8TM)ST125Nimr> PMID:9637690; Hs2st1<tm1.2Je>/Hs2st1<tm1.2Je> PMID:19889634
- Lhx1 (LIM homeobox protein 1): Lhx1<tm1Bhr>/Lhx1<tm1Bhr> PMID:7700351
- Ctnnbip1 (catenin beta interacting protein 1): Ctnnbip1<tm1Taki>/Ctnnbip1<tm1Taki> PMID:15148409
- Amer1 (APC membrane recruitment 1): Amer1<tm1.2Nbar>/Y PMID:21571217
- Lx (luxate): Lx/Lx PMID:24539709
- Pds5a (PDS5 cohesin associated factor A): Pds5a<Gt(RRM243)Byg>/Pds5a<Gt(RRM243)Byg> PMID:19412548
- Plxnd1 (plexin D1): Plxnd1<b2b553Clo>/Plxnd1<b2b553Clo>; Plxnd1<b2b1863Clo>/Plxnd1<b2b1863Clo>; Plxnd1<b2b3150Clo>/Plxnd1<b2b3150Clo>
- Lrp4 (low density lipoprotein receptor-related protein 4): Lrp4<mitt>/Lrp4<mitt> PMID:17119023; Lrp4<mte>/Lrp4<mte> PMID:17119023; Lrp4<tm2Her>/Lrp4<tm2Her> PMID:20454682
- Six1 (sine oculis-related homeobox 1): Six1<tm1Rsd>/Six1<tm1Rsd> PMID:14628042; Six1<tm1Kwk>/Six1<tm1Kwk> PMID:14695375; Six1<tm1Mair>/Six1<tm1Mair> PMID:12834866
- b2b2738Clo: b2b2738Clo/b2b2738Clo
- Xpl (X-linked polydactyly): Xpl/Y PMID:7391545
- Sall1 (spalt like transcription factor 1): Sall1<tm1Mrau>/Sall1<tm1Mrau> PMID:12915476; Sall1<tm1Ryn>/Sall1<tm1Ryn> PMID:11688560; Sall1<tm2Ryn>/Sall1<tm2Ryn> PMID:11688560; 2 more
- srn (siren): srn/srn
- Glce (glucuronyl C5-epimerase): Glce<tm1Jpli>/Glce<tm1Jpli> PMID:12788935
- Mybphl (myosin binding protein H-like): Mybphl<tm1b(KOMP)Wtsi>/Mybphl<tm1b(KOMP)Wtsi>
- m2Anu: m2Anu/m2Anu PMID:23469164
- Grem1 (gremlin 1, DAN family BMP antagonist): Grem1<tm1Azun>/Grem1<tm1Azun> PMID:15201225; Grem1<tm1Rmh>/Grem1<tm1Rmh> PMID:12808456; Grem1<tm1Azun>/Grem1<tm1Azun> PMID:17522159; 3 more
- Acvr2b (activin receptor IIB): Acvr2b<tm1Enl>/Acvr2b<tm1Enl> PMID:9242489
- Smg9 (SMG9 nonsense mediated mRNA decay factor): Smg9<tm1b(EUCOMM)Wtsi>/Smg9<tm1b(EUCOMM)Wtsi>
- Ilk (integrin linked kinase): Ilk<tm8.1Ref>/Ilk<tm8.1Ref> PMID:19829382; Ilk<tm9.1Ref>/Ilk<tm9.1Ref> PMID:19829382
- b2b1430Clo: b2b1430Clo/b2b1430Clo
- Rere (arginine glutamic acid dipeptide (RE) repeats): Rere<eyes3>/Rere<eyes3> PMID:23451234; Rere<eyes3>/Rere<om> PMID:23451234
- Dact1 (dishevelled-binding antagonist of beta-catenin 1): Dact1<tm1.1Bnrc>/Dact1<tm1.1Bnrc> PMID:19701191; Dact1<tm1Yegc>/Dact1<tm1Yegc> PMID:20145239
- Sc5d (sterol-C5-desaturase): Sc5d<b2b3462Clo>/Sc5d<b2b3462Clo>
- Greb1l (growth regulation by estrogen in breast cancer-like): Greb1l<em1Cjea>/Greb1l<em1Cjea> PMID:29100091
- Ret (ret proto-oncogene): Ret<tm1Cos>/Ret<tm1Cos> PMID:7595168; Ret<tm2Cos>/Ret<tm2Cos> PMID:10675330; Ret<tm9(RET)Jmi>/Ret<tm9(RET)Jmi> PMID:16452504; 7 more
- Itga8 (integrin alpha 8): Itga8<tm1Lfr>/Itga8<tm1Lfr> PMID:17537792
- Nfia (nuclear factor I/A): Nfia<tm1Rmg>/Nfia<tm1Rmg> PMID:17530927
- Krd (kidney and retinal defects): Krd/Krd<+> PMID:7835879
- Grip1 (glutamate receptor interacting protein 1): Grip1<tm1Rha>/Grip1<tm1Rha> PMID:14730302; Grip1<eb>/Grip1<eb>
- H13 (histocompatibility 13): H13<tm1b(KOMP)Wtsi>/H13<tm1b(KOMP)Wtsi>
- Maz (MYC-associated zinc finger protein (purine-binding transcription factor)): Maz<em#Mhll>/Maz<em#Mhll> PMID:29432158
- Kif26b (kinesin family member 26B): Kif26b<tm1.1Ryn>/Kif26b<tm1.1Ryn> PMID:20439720
- kavh: kavh/kavh PMID:25834070
- Axin1 (axin 1): Axin1<Fu>/Axin1<+> PMID:13340237; Axin1<Fu>/Axin1<Fu> PMID:17246824
- Pcsk5 (proprotein convertase subtilisin/kexin type 5): Pcsk5<vcc>/Pcsk5<vcc> PMID:18519639; Pcsk5<tm2.1Prat>/Pcsk5<vcc> PMID:18519639; Pcsk5<b2b585Clo>/Pcsk5<b2b585Clo>
- b2b2966Clo: b2b2966Clo/b2b2966Clo
- Unk (unkempt family zinc finger): Unk<tm1a(KOMP)Wtsi>/Unk<tm1a(KOMP)Wtsi>
- Eya1 (EYA transcriptional coactivator and phosphatase 1): Eya1<tm1Rilm>/Eya1<tm1Rilm> PMID:10471511
- Tgfb2 (transforming growth factor, beta 2): Tgfb2<tm1Doe>/Tgfb2<tm1Doe> PMID:9217007
- Pax2 (paired box 2): Pax2<tm1Pgr>/Pax2<tm1Pgr> PMID:8575306; Pax2<tm1Cjt>/Pax2<tm1Cjt> PMID:11804780; Pax2<tm1Mbu>/Pax2<tm1Mbu> PMID:10934015; 3 more
- b2b842Clo: b2b842Clo/b2b842Clo
- Fgfrl1 (fibroblast growth factor receptor-like 1): Fgfrl1<tm1True>/Fgfrl1<tm1True> PMID:19715689
- Frem2 (Fras1 related extracellular matrix protein 2): Frem2<my>/Frem2<my> PMID:8055142; Frem2<b2b1562Clo>/Frem2<b2b1562Clo>; Frem2<my>/Frem2<my> PMID:16880404
- Lcmt1 (leucine carboxyl methyltransferase 1): Lcmt1<TgTn(sb-cHS4,Tyr)2524BOve>/Lcmt1<TgTn(sb-cHS4,Tyr)2524BOve>
- Gdf11 (growth differentiation factor 11): Gdf11<tm1Sjl>/Gdf11<tm1Sjl> PMID:12729564
